# U6 snRNA binding

Organism: Drosophila melanogaster
Source: Gene Ontology annotations
Aspect: molecular function
Evidence codes: IBA biological aspect of ancestor; IDA direct assay; IEA electronic annotation; ISS sequence or structural similarity

Binding to a U6 small nuclear RNA (U6 snRNA).

Genes annotated directly (4):
- U4-U6-60K (U4-U6 small nuclear riboprotein factor 60K): enables, IDA PMID:19285445; IBA
- CG1239 (uncharacterized protein): enables, IDA PMID:38100593
- CG17768 (uncharacterized protein): enables, ISS; IBA
- CG14641 (uncharacterized protein): enables, IBA

Genes annotated directly: enables, IEA (4):
- Prp8 (pre-mRNA processing factor 8)
- snRNA:U4:25F (small nuclear RNA U4 at 25F)
- snRNA:U4:38AB (small nuclear RNA U4 at 38AB)
- snRNA:U4:39B (small nuclear RNA U4 at 39B)

Identifier: GO:0017070
Parent terms: is a snRNA binding
